Organism: Canis lupus familiaris
Source: Gene Ontology annotations
Aspect: cellular component
Evidence codes: IEA electronic annotation

Genes annotated directly: part of, IEA (4):
LAMA1, LAMA2, LAMB1, LAMC3

GO term: laminin-213 trimer
A laminin complex composed of alpha2, beta1 and gamma3 polypeptide chains.
Identifier: GO:0043261
Synonyms: laminin-12 complex; laminin-213 complex
Parent terms: is a laminin trimer
